# convergent extension involved in axis elongation (GO:0060028)

Organism: Mus musculus
Source: miEAA, GO Annotations indirect mature

microRNAs (38):
- mmu-miR-105
- mmu-miR-1192
- mmu-miR-129-1-3p
- mmu-miR-129-2-3p
- mmu-miR-129-5p
- mmu-miR-140-5p
- mmu-miR-142a-5p
- mmu-miR-146a-5p
- mmu-miR-150-5p
- mmu-miR-154-5p
- mmu-miR-181a-5p
- mmu-miR-223-3p
- mmu-miR-26a-5p
- mmu-miR-291a-3p
- mmu-miR-294-3p
- mmu-miR-295-3p
- mmu-miR-302a-3p
- mmu-miR-302b-3p
- mmu-miR-302d-3p
- mmu-miR-3108-5p
- mmu-miR-329-3p
- mmu-miR-335-3p
- mmu-miR-340-5p
- mmu-miR-344d-3p
- mmu-miR-344e-3p
- mmu-miR-362-3p
- mmu-miR-369-3p
- mmu-miR-374b-5p
- mmu-miR-410-3p
- mmu-miR-466f-3p
- mmu-miR-466q
- mmu-miR-467f
- mmu-miR-495-3p
- mmu-miR-5125
- mmu-miR-5127
- mmu-miR-541-5p
- mmu-miR-669c-3p
- mmu-miR-7b-5p
